Relations of Homo sapiens STX18 in curated interaction databases, through Pathway Commons

STX18 interacts with ASPH (BioGRID) [PMID 33961781]; ATP2A1 (BioGRID) [PMID 34079125]; B3GAT1 (BioGRID) [PMID 34079125]; B3GNT7 (BioGRID) [PMID 33961781]; BCAP31 (BioGRID) [PMID 34079125]; BECN1 (DIP) [PMID 24056303]; BET1 (IntAct/BioGRID) [PMID 26186194, 28514442, 33961781]; BET1L (IntAct/BioGRID) [PMID 28514442, 33961781]; BLOC1S6 (BioGRID) [PMID 33961781]; BNIP1 (IntAct/BioGRID/HPRD) [PMID 15272311, 19369418, 26186194, 28514442, 33961781, 35271311]; C19orf25 (BioGRID) [PMID 33961781]; CANX (IntAct/BioGRID) [PMID 29568061]; CCDC107 (IntAct/BioGRID) [PMID 28514442, 33961781]; CCDC47 (BioGRID) [PMID 35271311]; CCDC6 (BioGRID) [PMID 35384245]; CFTR (IntAct) [PMID 36012204]; CHRM3 (IntAct/BioGRID) [PMID 28514442, 33961781]; CHRNB2 (BioGRID) [PMID 33961781]; CKAP4 (BioGRID) [PMID 34079125]; CLEC12A (IntAct/BioGRID) [PMID 26186194, 28514442, 33961781]; CLUAP1 (IntAct/BioGRID) [PMID 27173435]; CNPY3 (BioGRID) [PMID 36966971]; COPB2 (DIP) [PMID 24056303]; CYP2C9 (BioGRID) [PMID 34079125]; DERL1 (BioGRID) [PMID 34079125].
STX18 interacts with DISC1 (IntAct/BioGRID) [PMID 17043677, 31413325]; DNAJC1 (BioGRID) [PMID 33957083]; DNAJC25 (BioGRID) [PMID 33957083]; DPYD (BioGRID) [PMID 35831314]; DVL2 (BioGRID) [PMID 34299191]; EGLN3 (BioGRID) [PMID 26972000]; EIF3I (BioGRID) [PMID 33961781]; ELOVL5 (BioGRID) [PMID 34079125]; EMD (BioGRID) [PMID 34079125]; ERGIC2 (BioGRID) [PMID 34079125]; ESR1 (IntAct/BioGRID) [PMID 31527615]; FAM20C (BioGRID) [PMID 32149426]; FGFR1 (IntAct/BioGRID) [PMID 35384245]; FGFR3 (IntAct/BioGRID) [PMID 35384245]; FKBP8 (BioGRID) [PMID 32877691]; FUT8 (IntAct/BioGRID) [PMID 26186194, 28514442, 33961781]; GJD3 (BioGRID) [PMID 34079125]; GOSR1 (BioGRID) [PMID 35271311]; HNF4A (BIND) [PMID 14988562]; HNRNPA1L2 (IntAct/BioGRID) [PMID 26496610]; HNRNPH1 (BioGRID) [PMID 26760575]; HRAS (IntAct) [PMID 30194290]; HSCB (IntAct/BioGRID) [PMID 28380382]; HSD17B11 (BioGRID) [PMID 34079125]; HSD3B7 (BioGRID) [PMID 34079125].
STX18 interacts with IFT57 (IntAct/BioGRID) [PMID 26186194, 28514442, 33961781]; KRAS (IntAct/BioGRID) [PMID 30194290]; LAMP1 (BioGRID) [PMID 34079125]; LCOR (IntAct) [PMID 35914814]; LMBR1L (BioGRID) [PMID 31073040]; LNPK (BioGRID) [PMID 34079125]; LRRC59 (BioGRID) [PMID 34079125]; MARCKS (BioGRID) [PMID 34079125]; NAPA (IntAct/BioGRID) [PMID 30833792, 33961781, 35271311]; NAPG (BioGRID) [PMID 33961781]; NBAS (IntAct/DIP/BioGRID) [PMID 19369418, 24056303, 26186194, 28514442, 33961781, 35271311]; NRAS (IntAct/BioGRID) [PMID 30194290]; NSF (BioGRID) [PMID 35271311]; NSG2 (HPRD) [PMID 16169070]; NUPR1 (IntAct/DIP/BioGRID) [PMID 16478804, 19650074]; OTULINL (BioGRID) [PMID 31056421]; PANX1 (BioGRID) [PMID 34079125]; PCM1 (BioGRID) [PMID 35384245]; PGRMC1 (BioGRID) [PMID 35271311]; PLEKHA4 (BioGRID) [PMID 31091453]; PTPN1 (BioGRID) [PMID 32877691]; PXMP2 (BioGRID) [PMID 34079125]; RAB7A (BioGRID) [PMID 34432599]; RAB9A (BioGRID) [PMID 34079125]; RAC2 (BioGRID) [PMID 31871319].
STX18 interacts with RACGAP1 (IntAct/BioGRID) [PMID 26496610]; REEP5 (BioGRID) [PMID 34079125]; RET (IntAct/BioGRID) [PMID 35384245]; RHOA (BioGRID) [PMID 31871319]; RHOC (BioGRID) [PMID 31871319]; RHOD (BioGRID) [PMID 31871319]; RHOG (BioGRID) [PMID 31871319]; RINT1 (IntAct/DIP/BioGRID) [PMID 15029241, 19369418, 24056303, 28514442, 33961781, 35271311]; RNF25 (BioGRID) [PMID 35271311]; RNF4 (BioGRID) [PMID 29180619]; RPN1 (BioGRID) [PMID 34079125]; RPN2 (BioGRID) [PMID 34079125]; RTL6 (IntAct/BioGRID) [PMID 26186194, 28514442, 33961781]; RXRB (IntAct) [PMID 20195357]; S100A6 (BioGRID) [PMID 33961781]; SCFD1 (IntAct/BioGRID) [PMID 15029241, 19369418, 26186194, 28514442, 33961781, 35271311]; SCFD2 (IntAct/BioGRID) [PMID 28514442, 33961781, 35271311]; SEC22B (IntAct/BioGRID) [PMID 15029241, 19369418, 26186194, 28514442, 33961781, 35271311]; SEC61B (BioGRID) [PMID 32788342, 34079125]; SEC62 (BioGRID) [PMID 34079125]; SMAD3 (IntAct/BioGRID) [PMID 26496610]; SNAP23 (BioGRID) [PMID 15029241]; SNAP29 (IntAct/BioGRID) [PMID 26186194, 28514442, 33961781, 35271311]; SNAP47 (IntAct/BioGRID) [PMID 26186194, 28514442, 33961781]; SPPL2B (BioGRID) [PMID 33961781].
STX18 interacts with SRPRB (IntAct/BioGRID) [PMID 26186194, 28514442, 33961781, 35271311]; SSR1 (BioGRID) [PMID 34079125]; ST7 (BioGRID) [PMID 29395067]; STIM1 (BioGRID) [PMID 34079125, 35271311]; STX10 (BioGRID) [PMID 33961781]; STX12 (IntAct/BioGRID) [PMID 26186194, 28514442, 33961781]; STX16 (BioGRID) [PMID 35271311]; STX3 (BioGRID) [PMID 35271311]; STX4 (BioGRID) [PMID 34079125]; STX5 (IntAct/BioGRID) [PMID 26186194, 28514442, 33961781]; STX6 (IntAct/BioGRID) [PMID 26186194, 28514442, 33961781, 34079125]; STX7 (IntAct/BioGRID) [PMID 26186194, 28514442, 33961781]; STX8 (IntAct/BioGRID) [PMID 26186194, 28514442, 33961781]; TBC1D20 (BioGRID) [PMID 35271311]; TECR (BioGRID) [PMID 35271311]; TEX28 (IntAct/BioGRID) [PMID 28514442, 33961781]; TEX28P1 (IntAct/BioGRID) [PMID 28514442, 33961781]; TEX28P2 (IntAct/BioGRID) [PMID 28514442, 33961781]; TMEM201 (BioGRID) [PMID 33961781]; TMEM216 (IntAct/BioGRID) [PMID 26638075]; TMEM9B (BioGRID) [PMID 33961781]; TMPO (BioGRID) [PMID 34079125]; TMPRSS11B (BioGRID) [PMID 34709727]; TMPRSS4 (BioGRID) [PMID 34709727]; TMT1A (BioGRID) [PMID 34079125].
STX18 interacts with TNIP2 (BioGRID) [PMID 27609421]; TPTE (BioGRID) [PMID 27432908]; TRIM28 (BioGRID) [PMID 29955894]; TRIM67 (BioGRID) [PMID 36215168]; TTYH1 (BioGRID) [PMID 33961781]; USE1 (IntAct/BioGRID) [PMID 19369418, 26186194, 28514442, 33961781, 35271311]; UVRAG (IntAct/DIP) [PMID 24056303]; VAMP3 (BioGRID) [PMID 33961781]; VAMP4 (IntAct/BioGRID) [PMID 26186194, 28514442, 33961781]; VAMP5 (BioGRID) [PMID 33961781]; VAMP7 (BioGRID) [PMID 33961781]; VAMP8 (IntAct/BioGRID) [PMID 26186194, 28514442, 33961781]; VTI1A (BioGRID) [PMID 33961781]; VTI1B (IntAct/BioGRID) [PMID 26186194, 28514442, 33961781]; ZRANB1 (BioGRID) [PMID 35944360]; ZW10 (IntAct/DIP/BioGRID) [PMID 15029241, 19369418, 24056303, 26186194, 28514442, 33961781 and 1 more]; ZWINT (IntAct/BioGRID) [PMID 26186194, 28514442, 33961781].